squalene monooxygenase activity
Sus scrofa, Gene Ontology annotations

Catalysis of the reaction: H+ + NADPH + O2 + squalene = (S)-2,3-epoxysqualene + H2O + NADP+.

Identifier: GO:0004506
Synonyms: squalene,NADPH:oxygen oxidoreductase (2,3-epoxidizing) activity
Parent terms: is a oxidoreductase activity, acting on paired donors, with incorporation or reduction of molecular oxygen, reduced flavin or flavoprotein as one donor, and incorporation of one atom of oxygen
Aspect: molecular function
Evidence codes: IEA electronic annotation

Genes annotated directly (1):
- SQLE (squalene epoxidase): enables, IEA
